Organism: Canis lupus familiaris
Source: Gene Ontology annotations
Aspect: molecular function
Evidence codes: IBA biological aspect of ancestor; IEA electronic annotation; ISS sequence or structural similarity

Genes annotated directly (3):
- TGFBR2: enables, IBA; IEA
- LRG1 (leucine rich alpha-2-glycoprotein 1): enables, IBA; IEA
- TGFB1: enables, IEA; ISS

Genes annotated directly: enables, IEA (5):
- ENG (endoglin)
- FERMT2 (FERM domain containing kindlin 2)
- SMAD6 (SMAD family member 6)
- SMAD7 (SMAD family member 7)
- TGFB3

GO term: type I transforming growth factor beta receptor binding
Binding to a type I transforming growth factor beta receptor.
Identifier: GO:0034713
Synonyms: TGF-beta type I binding; transforming growth factor beta receptor type I binding; type I TGF-beta binding
Parent terms: is a transforming growth factor beta receptor binding
